Organism: Homo sapiens
Source: miEAA, GO Annotations indirect mature

microRNAs (141):
- hsa-miR-6778-3p
- hsa-miR-377-5p
- hsa-miR-4326
- hsa-miR-181b-3p
- hsa-miR-619-5p
- hsa-miR-7975
- hsa-miR-6866-5p
- hsa-miR-1292-3p
- hsa-miR-4714-3p
- hsa-miR-6833-3p
- hsa-miR-520a-3p
- hsa-miR-1587
- hsa-miR-186-3p
- hsa-miR-4257
- hsa-miR-5089-5p
- hsa-miR-4656
- hsa-miR-6799-5p
- hsa-miR-6791-3p
- hsa-miR-302b-3p
- hsa-miR-4492
- hsa-miR-130b-5p
- hsa-miR-1226-3p
- hsa-miR-526b-3p
- hsa-miR-498-5p
- hsa-miR-30b-3p
- hsa-miR-181b-2-3p
- hsa-miR-1207-5p
- hsa-miR-603
- hsa-miR-302d-3p
- hsa-miR-3191-5p
- hsa-miR-4279
- hsa-miR-6836-3p
- hsa-miR-4438
- hsa-miR-106b-5p
- hsa-miR-940
- hsa-miR-4290
- hsa-miR-5571-3p
- hsa-miR-6727-3p
- hsa-miR-3664-5p
- hsa-miR-19b-1-5p
- hsa-miR-4783-5p
- hsa-miR-6747-3p
- hsa-miR-301a-3p
- hsa-miR-4420
- hsa-miR-7106-5p
- hsa-miR-6499-3p
- hsa-miR-490-3p
- hsa-miR-3689a-3p
- hsa-miR-512-3p
- hsa-miR-520c-3p
- hsa-miR-373-3p
- hsa-miR-4671-3p
- hsa-miR-519d-3p
- hsa-miR-4722-3p
- hsa-miR-93-5p
- hsa-miR-6779-5p
- hsa-miR-19a-5p
- hsa-miR-4776-3p
- hsa-miR-1470
- hsa-miR-6809-3p
- hsa-miR-6893-5p
- hsa-miR-5589-5p
- hsa-miR-520g-3p
- hsa-miR-520b-3p
- hsa-miR-6511a-5p
- hsa-miR-3689b-3p
- hsa-miR-124-3p
- hsa-miR-1910-3p
- hsa-miR-4763-3p
- hsa-miR-7151-3p
- hsa-miR-3620-5p
- hsa-miR-20b-5p
- hsa-miR-384
- hsa-miR-2467-3p
- hsa-miR-520d-3p
- hsa-miR-4741
- hsa-miR-653-3p
- hsa-miR-762
- hsa-miR-411-5p
- hsa-miR-454-3p
- hsa-miR-3192-5p
- hsa-miR-302a-3p
- hsa-miR-335-5p
- hsa-miR-6516-5p
- hsa-miR-3612
- hsa-miR-520e-3p
- hsa-miR-301b-3p
- hsa-miR-4537
- hsa-miR-3123
- hsa-miR-4498
- hsa-miR-6086
- hsa-miR-6780a-5p
- hsa-miR-5001-5p
- hsa-miR-8485
- hsa-miR-4659b-5p
- hsa-miR-4659a-5p
- hsa-miR-4753-3p
- hsa-miR-17-5p
- hsa-miR-1976
- hsa-miR-26b-3p
- hsa-miR-130b-3p
- hsa-miR-3919
- hsa-miR-5590-5p
- hsa-miR-19b-2-5p
- hsa-miR-150-5p
- hsa-miR-6808-5p
- hsa-miR-520h
- hsa-miR-6829-3p
- hsa-miR-5001-3p
- hsa-miR-6785-5p
- hsa-miR-4731-5p
- hsa-miR-618
- hsa-miR-372-3p
- hsa-miR-302c-3p
- hsa-miR-767-5p
- hsa-miR-6823-5p
- hsa-miR-650
- hsa-miR-455-3p
- hsa-miR-1273h-5p
- hsa-miR-6883-5p
- hsa-miR-20a-5p
- hsa-miR-302e
- hsa-miR-3666
- hsa-miR-1827
- hsa-miR-4728-5p
- hsa-miR-6506-5p
- hsa-miR-3689c
- hsa-miR-4675
- hsa-miR-634
- hsa-miR-6771-3p
- hsa-miR-4768-5p
- hsa-miR-6829-5p
- hsa-miR-149-3p
- hsa-miR-4530
- hsa-miR-7851-3p
- hsa-miR-130a-3p
- hsa-miR-6080
- hsa-miR-106a-5p
- hsa-miR-6504-3p
- hsa-miR-4295
- hsa-miR-922

microRNA set: negative regulation of intestinal cholesterol absorption (GO:0045796)
